Organism: Rattus norvegicus
Source: Gene Ontology annotations
Aspect: biological process
Evidence codes: IBA biological aspect of ancestor; IEA electronic annotation; IMP mutant phenotype; ISO sequence orthology; ISS sequence or structural similarity

Genes annotated directly (12):
- Tff2 (trefoil factor 2): acts upstream of or within, ISO
- Vsig4 (V-set and immunoglobulin domain containing 4): involved in, IEA
- Il4 (interleukin 4): involved in, IMP PMID:20623539
- Cd200 (Cd200 molecule): involved in, IEA; ISO
- Nr1h3 (nuclear receptor subfamily 1, group H, member 3): involved in, ISO
- Zc3h12a (zinc finger CCCH type containing 12A): acts upstream of, ISO
- Lrfn5 (leucine rich repeat and fibronectin type III domain containing 5): involved in, ISS; IEA; ISO
- Fam76b (family with sequence similarity 76, member B): involved in, ISO
- Bpi (bactericidal/permeability-increasing protein): involved in, IBA; ISO
- Adgrf5 (adhesion G protein-coupled receptor F5): acts upstream of or within, ISO
- Mir130a (microRNA 130a): involved in, ISO
- Cd200l1 (CD200 molecule like 1): involved in, IEA

Further genes annotated to more specific terms (7):
Cst7, Cx3cl1, Grn, Ldlr, Nr1d1, Syt11, Tafa3

GO term: negative regulation of macrophage activation
Any process that stops, prevents, or reduces the frequency, rate or extent of macrophage activation.
Identifier: GO:0043031
Synonyms: down regulation of macrophage activation; down-regulation of macrophage activation; downregulation of macrophage activation; negative regulation of macrophage polarization
Parent terms: is a negative regulation of leukocyte activation; is a regulation of macrophage activation
Regulates: negatively regulates macrophage activation
Child terms with annotated genes: negative regulation of microglial cell activation (7)
